Folate Malabsorption, Hereditary
Rattus norvegicus, PathWhiz, Enrichment Map gene sets

Identifier: PW000701
Note: members projected from human orthologs

Genes (10):
Dhfr Ftcd Ggh Mtfmt Mthfd1 Mthfd1l Mthfd2 Mthfr Mthfs Slc46a1
